Organism: Homo sapiens
Source: TransmiR v3, ChIP-seq

Level 1: binding at a predicted promoter (3):
- hsa-mir-12136
- hsa-mir-6501
- hsa-mir-8089

Transcription factor: ZNF704 (zinc finger protein 704)
